NuRD complex
Rattus norvegicus, Gene Ontology annotations

An approximately 2 MDa multi-subunit complex that exhibits ATP-dependent chromatin remodeling activity in addition to histone deacetylase (HDAC) activity, and has been shown to establish transcriptional repression of a number of target genes in vertebrates, invertebrates and fungi. Amongst its subunits, the NuRD complex contains histone deacetylases, histone binding proteins and Mi-2-like proteins.

Identifier: GO:0016581
Synonyms: NRD complex; nucleosome remodeling and histone deacetylation complex
Parent terms: is a histone deacetylase complex; is a transcription regulator complex; is a CHD-type complex
Aspect: cellular component
Evidence codes: IBA biological aspect of ancestor; IEA electronic annotation; ISO sequence orthology; ISS sequence or structural similarity

Genes annotated directly (10):
- Chd5 (chromodomain helicase DNA binding protein 5): part of, ISS; IBA; ISO
- Rbbp4 (RB binding protein 4, chromatin remodeling factor): part of, IBA; ISO
- Mta1 (metastasis associated 1): part of, ISS; IBA; ISO
- Hdac1l (histone deacetylase 1-like): part of, IBA
- Gatad2b (GATA zinc finger domain containing 2B): part of, IEA; ISO
- Hdac1 (histone deacetylase 1): part of, ISS; IBA; IEA; ISO
- Cdk2ap2 (cyclin-dependent kinase 2 associated protein 2): part of, IEA; ISO
- Rbbp4l1 (RB binding protein 4, chromatin remodeling factor like 1): part of, IBA; ISO
- Mta3 (metastasis associated 1 family, member 3): part of, IEA; ISO
- Rbbp7 (RB binding protein 7, chromatin remodeling factor): part of, ISS; IBA; IEA; ISO

Genes annotated directly: part of, IBA; IEA; ISO (5):
Mta2 Mbd3 Chd4 Mbd2 Chd3

Genes annotated directly: part of, ISO (4):
- Cdk2ap1 (cyclin-dependent kinase 2 associated protein 1)
- Gatad2a (GATA zinc finger domain containing 2A)
- Hdac2 (histone deacetylase 2)
- Sall1 (spalt-like transcription factor 1)
